Disease: NEURODEVELOPMENTAL DISORDER WITH HYPOTONIA, SEIZURES, AND ABSENT LANGUAGE
Species: Rattus norvegicus
Database: Rat Genome Database disease ontology annotations
Identifier: DOID:9000211
Synonyms: HECW2-related condition; HECW2-related disorder; NDHSAL
Parent terms: is a visual epilepsy; is a Neurodevelopmental Disorders; is a Language Development Disorders; is a Muscle Hypotonia
Evidence codes: ISO sequence orthology

Genes annotated directly (3):
- Ankrd44 (ankyrin repeat domain 44): ISO from ClinVar PMID:25741868
- Cic (capicua transcriptional repressor): ISO from ClinVar PMID:25741868
- Hecw2 (HECT, C2 and WW domain containing E3 ubiquitin protein ligase 2): ISO from OMIM; ISO from ClinVar PMID:23545411
